# PD227571

Organism: Homo sapiens
Source: Probes & Drugs

Targets (6):
- ALDH1A1 (aldehyde dehydrogenase 1 family member A1): biochemical pActivity 4.75
- L3MBTL1 (L3MBTL histone methyl-lysine binding protein 1): biochemical pActivity 6.0
- NPC1 (NPC intracellular cholesterol transporter 1): biochemical pActivity 6.15
- RAB9A (RAB9A, member RAS oncogene family): biochemical pActivity 5.45
- RORC (RAR related orphan receptor C): biochemical pActivity 4.45
- SMN1 (survival of motor neuron 1, telomeric): biochemical pActivity 4.85
